# PMC4737245-STEM-32-2605-s005.xls-Sheet1-Down In Tet1 KD Not Bound By Tet1

Organism: Homo sapiens
Source: Enrichr library Rummagene signatures
Set type: gene sets mined from supplementary tables of open-access papers
Resource: https://rummagene.com/

Labelled down (123):
PPP1R3A, CRISP1, FXYD4, IFNA21, RFX2, IFNA6, RBM44, CAPN3, PCYT1B, IFNA16, IFNA4, CST8, IFNA13, TXNRD3, SPIC, USP36, AOAH, BDH1, CC2D2A, ZC4H2, MC2R, ZMAT4, SPN, PRG4, TXLNB,
OIT3, MYO3B, PIWIL4, MCF2, TMEM45A, PSG8, CPS1, HDAC6, LIPC, VWF, RPL39L, MGST1, NXF3, A2M, IFNA2, LIMA1, XKRX, SMYD1, HAVCR2, UBTFL6, CDH9, CEACAM6, CCDC81, ELMO1, KNG1,
TIAM1, DMGDH, PSG4, SLC47A1, POLRMT, PDCL2, ABCA12, TTPA, LIPE, FRMD4A, SLC47A2, TTC29, DPYSL3, TNIP1, FGD4, PSG6, ZP3, CLTRN, PLEKHG1, IFNA7, CEACAM5, PALM2AKAP2, IFNA10, DDC, SUSD2,
CLCA4, PSG7, JAKMIP2, PRX, SLC7A9, SCHIP1, PSG1, C1S, TTN, FCGRT, KLK1, PLD1, MORC1, ARHGEF3, MYOM2, NAP1L3, PSG9, CD2, BCKDHB, CHN1, CABP4, IFNA1, CLPS, MITF, MCM9,
IFNA8, TMPRSS5, BCAS1, APOD, PEG3, CEACAM1, EHHADH, CNOT3, BLNK, ACY1, ESRRB, CEACAM7, UBTFL1, PSG3, AURKC, IFNA17, IFNA14, SLC38A5, KRT79, RYR3, IFNA5, ACCSL, SAMD7

Study: PMC4737245
